# IDRA-21

Organism: Homo sapiens
Source: Probes & Drugs

Targets (4):
- GRIA1 (glutamate ionotropic receptor AMPA type subunit 1): allosteric modulator
- GRIA2 (glutamate ionotropic receptor AMPA type subunit 2): allosteric modulator
- GRIA3 (glutamate ionotropic receptor AMPA type subunit 3): allosteric modulator
- GRIA4 (glutamate ionotropic receptor AMPA type subunit 4): allosteric modulator
